ELK1 (ETS transcription factor ELK1)
Homo sapiens, ChEA3 tissue library, prostate

Content: genes co-expressed with the factor in samples of this tissue

Co-expressed genes (300):
PDXP, APEX2, DOLPP1, SGTA, YKT6, SURF4, TMEM250, PRPS1, PSMD3, SHMT2, GOT1, UBL4A, POLD2, WDR5, RPA1, NCAPD2, TEDC2, AHCY, THEM6, GANAB, CSTF2, SENP3, E2F1, WRAP53, TUBB4B,
USP5, EIF4H, POLE3, GLE1, GID8, RAB35, ASF1B, FEN1, U2AF2, HNRNPL, MTA2, IRAK1, CENPB, NT5C3B, PPP1CC, FOXM1, ELAVL1, PRPF19, KLHDC3, RPLP0, SF3A1, JPT1, TRIM28, MRPL49, KATNB1,
INTS5, SLC25A5, XRCC6, MCM2, FANCG, PIERCE1, FBXW9, TCF19, MAPRE1, CCDC22, CDCA5, TTLL12, SMARCD2, HIRA, ERAL1, UBR7, UBE2S, UBA1, KIF4A, GPAA1, SNRPB, CDK16, SLC35A2, HPRT1, NONO,
UBE2C, GSS, SLC39A3, SSRP1, PTGES2, ALDH18A1, HPS6, PES1, MEPCE, DOLK, SNAPC2, C9orf40, PRMT5, INCENP, PPIA, PYCR1, RPUSD1, DDX28, TIMELESS, SLC10A3, MCM7, FN3KRP, NDUFB11, TMX2, DNAL4,
ALYREF, CFAP119, CYC1, ALKBH5, NCAPG2, EIF3B, STIP1, RIC8A, TPX2, ZSWIM3, DNAAF5, ARF3, PRR7, KIFC1, QSOX2, EBP, DDX49, SIGMAR1, COASY, REXO4, MKS1, ZBTB9, SDHAF1, FARSA, FXR2,
PTBP1, UCK1, MRPL37, ERH, CDK4, RP11-564D11.3, HASPIN, ZMYND19, RCC1L, CLPP, ABHD8, THAP10, BIRC5, ZCCHC3, LSM14B, RANGAP1, GPKOW, TMEM106C, RTL6, KCTD5, ADCK2, TNPO3, TTYH2, CSE1L, ZNF668,
BABAM1, NDUFV1, MGME1, XPO7, TK1, PPIF, HNRNPF, SRSF9, POFUT1, SND1, TRAF2, H2AX, PEX5, STK32C, CENPO, PSMD2, EEF1G, NDOR1, SNX12, PRKCSH, TRAP1, MDH2, OGDH, HDHD5, EMC6,
TOP3A, AP2M1, TMEM203, SLC25A1, EIF4A1, ZDHHC5, NHP2, ACO2, LMNB1, BRME1, GMEB2, GPRIN1, ATP5MF-PTCD1, B4GALT3, POGLUT2, CCT8, YWHAG, TUBG1, SMG8, CHST14, HSD17B10, KPNA2, MORF4L2, COPZ1, CHLSN,
SLC25A11, VPS18, RPN2, TIGD3, CDR2L, RNASEH2A, AAR2, AIFM1, LAGE3, BCAP31, RHNO1, TOR2A, ECHS1, CDKN2D, ARPC1A, ENO1, LRRC59, RRM1, NAGA, PAXX, COX8A, MRPS18B, TAF6L, APTX, PTTG1,
DDX54, KCTD17, COLGALT1, GPS1, GTSE1, POLDIP3, CDC45, POLD1, ABCD1, MRPL12, PIM2, TRIR, PLK1, SUV39H1, KHSRP, SLC35B2, PIK3R2, RACGAP1, CLUH, ARHGDIA, CCT7, ADISSP, RMI1, MRPL38, ESRRA,
CCT2, UNG, MRPS16, NUP205, NELFB, TROAP, FAF2, AHSA1, YWHAE, OSBP, YTHDF1, CDC25C, SAC3D1, ZNF837, SMARCB1, TOMM34, ACTR5, TSSK5P, THAP4, MMGT1, SEC61A1, UBAC1, TSFM, RPS3, RPS2P5,
SEPHS1, PCNA, TACC3, DHX16, NLRX1, FANCB, TUBB, MCM3, TNPO2, SF3B3, MYBL2, EIF4A3, ZC3HC1, ABHD16B, EMD, PTPA, CBX1, SLC25A39, CMC4, C1QBP, MIF, GRB2, DGCR6L, PDAP1, NOMO1
